Transcription factor: SNAI2 (snail family transcriptional repressor 2) (part 4 of 4)
Species: Homo sapiens
Database: TFLink, small- and large-scale evidence

Targets, continued:
SKP2, SLAIN1, SLAIN2, SLAMF7, SLBP, SLC10A1, SLC10A2, SLC10A3, SLC10A7, SLC11A1, SLC11A2, SLC12A1, SLC12A2, SLC12A3, SLC12A4, SLC12A5, SLC12A6, SLC12A7, SLC12A8, SLC12A9, SLC13A5, SLC14A1, SLC15A1, SLC15A2, SLC15A4,
SLC16A1, SLC16A11, SLC16A14, SLC16A2, SLC16A3, SLC16A6, SLC16A7, SLC16A8, SLC17A3, SLC17A5, SLC17A7, SLC18A2, SLC18A3, SLC18B1, SLC19A1, SLC19A2, SLC1A1, SLC1A2, SLC1A3, SLC1A4, SLC1A5, SLC1A6, SLC20A1, SLC20A2, SLC22A15,
SLC22A16, SLC22A17, SLC22A23, SLC22A31, SLC22A5, SLC24A1, SLC25A1, SLC25A10, SLC25A12, SLC25A13, SLC25A14, SLC25A16, SLC25A17, SLC25A19, SLC25A20, SLC25A21, SLC25A22, SLC25A23, SLC25A24, SLC25A25, SLC25A26, SLC25A27, SLC25A28, SLC25A29, SLC25A3,
SLC25A30, SLC25A31, SLC25A34, SLC25A35, SLC25A36, SLC25A39, SLC25A4, SLC25A40, SLC25A41, SLC25A42, SLC25A45, SLC25A47, SLC25A48, SLC25A5, SLC25A51, SLC25A6, SLC26A10P, SLC26A11, SLC26A2, SLC26A4, SLC26A5, SLC26A6, SLC26A7, SLC27A2, SLC27A3,
SLC27A4, SLC27A5, SLC27A6, SLC28A1, SLC28A3, SLC29A1, SLC29A2, SLC29A4, SLC2A1, SLC2A11, SLC2A13, SLC2A2, SLC2A3, SLC2A4, SLC2A4RG, SLC2A7, SLC2A8, SLC2A9, SLC30A1, SLC30A10, SLC30A2, SLC30A3, SLC30A4, SLC30A5, SLC30A6,
SLC30A7, SLC30A9, SLC31A2, SLC33A1, SLC33A2, SLC34A1, SLC34A2, SLC35A1, SLC35A2, SLC35A3, SLC35A4, SLC35B1, SLC35B2, SLC35B3, SLC35C1, SLC35D1, SLC35D4, SLC35E1, SLC35E2A, SLC35E2B, SLC35E3, SLC35E4, SLC35F1, SLC35F2, SLC35F3,
SLC35F5, SLC35G1, SLC35G2, SLC35G6, SLC35H1, SLC36A1, SLC37A1, SLC37A3, SLC38A1, SLC38A10, SLC38A11, SLC38A12, SLC38A2, SLC38A5, SLC38A6, SLC38A8, SLC38A9, SLC39A1, SLC39A10, SLC39A11, SLC39A13, SLC39A14, SLC39A3, SLC39A6, SLC39A7,
SLC39A8, SLC39A9, SLC3A2, SLC40A1, SLC41A2, SLC41A3, SLC43A1, SLC43A2, SLC43A3, SLC44A1, SLC44A2, SLC44A3, SLC44A4, SLC45A3, SLC45A4, SLC46A1, SLC46A3, SLC47A1, SLC47A2, SLC48A1, SLC49A3, SLC4A1, SLC4A10, SLC4A11, SLC4A2,
SLC4A3, SLC4A5, SLC4A8, SLC50A1, SLC51A, SLC52A1, SLC52A2, SLC52A3, SLC5A1, SLC5A11, SLC5A2, SLC5A5, SLC5A6, SLC5A7, SLC60A1, SLC60A2, SLC61A1, SLC66A1, SLC66A2, SLC66A3, SLC67A1, SLC67A2, SLC68A1, SLC6A11, SLC6A14,
SLC6A15, SLC6A17, SLC6A2, SLC6A20, SLC6A4, SLC6A6, SLC6A7, SLC6A8, SLC71A1, SLC75A1, SLC7A1, SLC7A11, SLC7A4, SLC7A5, SLC7A6, SLC7A6OS, SLC7A7, SLC7A8, SLC8A2, SLC8B1, SLC9A1, SLC9A2, SLC9A5, SLC9A6, SLC9A7,
SLC9A9, SLC9B1, SLC9B2, SLC9D1, SLCO2A1, SLCO2B1, SLCO3A1, SLCO4A1, SLCO5A1, SLF1, SLFN12, SLFN12L, SLFN13, SLFN5, SLFNL1, SLIRP, SLIT1, SLIT2, SLIT3, SLITRK5, SLK, SLTM, SLU7, SLURP2, SLX4,
SLX4IP, SLX9, SMAD1, SMAD2, SMAD3, SMAD4, SMAD5, SMAD7, SMAGP, SMAP1, SMAP2, SMARCA2, SMARCA4, SMARCA5, SMARCAD1, SMARCAL1, SMARCC1, SMARCC2, SMARCD1, SMARCD2, SMARCD3, SMC1A, SMC2, SMC3, SMC5,
SMCHD1, SMCO4, SMCR8, SMG1, SMG5, SMG6, SMG7, SMG9, SMIM1, SMIM10L1, SMIM12, SMIM13, SMIM14, SMIM15, SMIM19, SMIM2, SMIM20, SMIM22, SMIM23, SMIM24, SMIM26, SMIM29, SMIM30, SMIM43, SMIM7,
SMIM8, SMKR1, SMO, SMOC1, SMPD1, SMPD2, SMPD4, SMPDL3B, SMS, SMTN, SMURF2, SMYD4, SNAI1, SNAI2, SNAI3, SNAP25, SNAP29, SNAP47, SNAP91, SNAPC2, SNAPC3, SNAPC4, SNAPC5, SNAPIN, SNCA,
SNCB, SNCG, SNIP1, SNN, SNORC, SNPH, SNRK, SNRNP200, SNRNP25, SNRNP48, SNRNP70, SNRPA, SNRPA1, SNRPB2, SNRPC, SNRPD1, SNRPD2, SNRPE, SNRPF, SNRPG, SNTA1, SNTB1, SNTG1, SNTG2, SNUPN,
SNX1, SNX10, SNX11, SNX13, SNX14, SNX15, SNX16, SNX17, SNX18, SNX2, SNX21, SNX24, SNX25, SNX29, SNX3, SNX31, SNX5, SNX6, SNX7, SNX8, SOBP, SOCS1, SOCS2, SOCS3, SOCS4,
SOCS5, SOD2, SON, SORBS2, SORBS3, SORCS1, SORCS2, SORD, SORL1, SORT1, SOS1, SOST, SOWAHA, SOWAHB, SOWAHC, SOWAHD, SOX1, SOX11, SOX12, SOX13, SOX14, SOX15, SOX17, SOX2, SOX21,
SOX30, SOX4, SOX6, SOX7, SOX8, SOX9, SP1, SP100, SP110, SP140L, SP2, SP3, SP5, SP6, SP9, SPA17, SPAAR, SPACA3, SPACA5, SPACA6, SPACA9, SPAG1, SPAG4, SPAG6, SPAG7,
SPAG8, SPAG9, SPART, SPAST, SPATA12, SPATA13, SPATA18, SPATA2, SPATA2L, SPATA32, SPATA33, SPATA4, SPATC1L, SPATS1, SPC24, SPC25, SPCS1, SPCS2, SPDYA, SPECC1, SPECC1L, SPEF2, SPEG, SPEM3, SPEN,
SPG11, SPG21, SPG7, SPHK2, SPICE1, SPIDR, SPIN1, SPIN3, SPINDOC, SPINK4, SPINK6, SPINT1, SPINT2, SPIRE1, SPIRE2, SPMAP1, SPMIP4, SPMIP5, SPNS1, SPNS2, SPNS3, SPOCK1, SPOCK2, SPON2, SPOP,
SPOPL, SPOUT1, SPP1, SPPL2A, SPPL2B, SPPL3, SPR, SPRED1, SPRED2, SPRED3, SPRING, SPRR1A, SPRR1B, SPRTN, SPRY1, SPRY2, SPRY4, SPRYD4, SPRYD7, SPSB1, SPSB3, SPTAN1, SPTB, SPTBN1, SPTBN2,
SPTBN4, SPTBN5, SPTLC1, SPTLC2, SPTSSA, SPTSSB, SPTY2D1, SQLE, SQOR, SQSTM1, SRCAP, SRCIN1, SRD5A1, SREBF1, SREBF2, SREK1IP1, SRF, SRFBP1, SRGAP1, SRGAP3, SRI, SRM, SRP14, SRP19, SRP54,
SRP68, SRP9, SRPK1, SRPK2, SRPK3, SRPRA, SRPRB, SRPX2, SRRD, SRRM1, SRRM2, SRRM3, SRRM5, SRSF10, SRSF11, SRSF2, SRSF3, SRSF4, SRSF5, SRSF8, SRSF9, SRXN1, SS18, SS18L1, SS18L2,
SSB, SSBP2, SSBP3, SSBP4, SSC5D, SSH1, SSH2, SSH3, SSNA1, SSPN, SSPOP, SSR1, SSR3, SSR4, SSTR2, SSTR4, SSTR5, SSU72, SSUH2, SSX2IP, ST13, ST14, ST20, ST3GAL1, ST3GAL4,
ST3GAL5, ST6GAL1, ST6GALNAC2, ST6GALNAC4, ST6GALNAC5, ST6GALNAC6, ST7, ST8SIA1, ST8SIA5, STAB1, STAB2, STAC3, STAG1, STAG2, STAG3, STAM, STAM2, STAMBP, STAMBPL1, STAP1, STAP2, STARD10, STARD13, STARD3, STARD4,
STARD7, STARD8, STARD9, STAT1, STAT2, STAT3, STAT4, STAT5A, STAT5B, STAT6, STAU1, STAU2, STC2, STEAP1, STEAP1B, STEAP3, STEAP4, STEEP1, STIM1, STIM2, STIMATE, STIMATE-MUSTN1, STIP1, STK10, STK11,
STK11IP, STK17A, STK17B, STK24, STK3, STK32A, STK32B, STK32C, STK33, STK36, STK38L, STK4, STK40, STKLD1, STMN1, STMN3, STMND1, STMP1, STOML1, STOML2, STON2, STOX1, STOX2, STPG1, STPG2,
STRA6, STRADA, STRADB, STRAP, STRBP, STRC, STRIP2, STRN, STRN4, STT3A, STT3B, STUB1, STUM, STX10, STX11, STX12, STX16, STX16-NPEPL1, STX17, STX18, STX1A, STX1B, STX3, STX4, STX6,
STX8, STXBP1, STXBP2, STXBP3, STXBP4, STXBP5, STXBP5L, STYK1, STYX, STYXL1, STYXL2, SUB1, SUCLA2, SUCO, SUDS3, SUFU, SUGCT, SUGP1, SUGP2, SUGT1, SULF1, SULF2, SULT1A1, SULT1C2, SULT2B1,
SULT6B1, SUMF1, SUMO1, SUN1, SUN2, SUN3, SUOX, SUPT20H, SUPT4H1, SUPT5H, SUPT6H, SUPT7L, SUPV3L1, SURF1, SURF2, SURF4, SURF6, SUSD1, SUSD2, SUSD3, SUSD4, SUSD6, SUV39H1, SUV39H2, SUZ12,
SV2B, SV2C, SVBP, SVIL, SVIP, SVOP, SWAP70, SWI5, SWSAP1, SYBU, SYCE1L, SYCE3, SYCP2, SYDE1, SYDE2, SYK, SYMPK, SYN1, SYNC, SYNE1, SYNE2, SYNE4, SYNGAP1, SYNGR1, SYNGR2,
SYNGR3, SYNGR4, SYNJ1, SYNJ2, SYNJ2BP, SYNJ2BP-COX16, SYNM, SYNPO, SYNRG, SYP, SYPL1, SYS1-DBNDD2, SYSRN, SYT1, SYT11, SYT12, SYT14, SYT17, SYT3, SYT4, SYT5, SYT6, SYT7, SYT8, SYTL1,
SYTL2, SYTL3, SYTL4, SYVN1, SZRD1, SZT2, TAB1, TAB2, TAC4, TACC1, TACC2, TACC3, TACO1, TACR1, TADA1, TADA2B, TADA3, TAF11, TAF12, TAF13, TAF1A, TAF1B, TAF1D, TAF3, TAF4,
TAF5, TAF5L, TAF6L, TAF8, TAF9, TAFA2, TAFA3, TAFA4, TAFA5, TAFAZZIN, TAGAP, TAGLN2, TALDO1, TAMM41, TANGO2, TANGO6, TAOK1, TAOK2, TAOK3, TAP1, TAPBPL, TAPT1, TARBP1, TARBP2, TARDBP,
TARS2, TARS3, TAS1R1, TAS1R3, TAS2R14, TAS2R60, TASOR2, TASP1, TATDN2, TATDN3, TBATA, TBC1D1, TBC1D10A, TBC1D10B, TBC1D12, TBC1D13, TBC1D14, TBC1D16, TBC1D17, TBC1D19, TBC1D2, TBC1D22A, TBC1D22B, TBC1D24, TBC1D2B,
TBC1D30, TBC1D31, TBC1D7, TBC1D8, TBC1D8B, TBC1D9, TBCB, TBCC, TBCCD1, TBCD, TBCE, TBCEL, TBCK, TBK1, TBKBP1, TBL1X, TBL1XR1, TBL2, TBL3, TBP, TBR1, TBX1, TBX10, TBX18, TBX2,
TBX21, TBX3, TBX4, TBX6, TBXAS1, TBXT, TC2N, TCAF1, TCAIM, TCEA2, TCEAL1, TCEAL3, TCEANC, TCERG1, TCF12, TCF20, TCF25, TCF3, TCF4, TCF7, TCF7L1, TCF7L2, TCFL5, TCHP, TCIRG1,
TCN2, TCOF1, TCP1, TCP11, TCP11L1, TCP11L2, TCTN1, TDG, TDP1, TDP2, TDRD10, TDRD12, TDRD5, TDRD7, TDRD9, TDRKH, TEAD1, TEAD2, TEAD4, TEC, TECPR1, TECPR2, TECR, TEDC1, TEDC2,
TEF, TEFM, TEKT2, TEKT3, TEKTIP1, TELO2, TEN1, TENM2, TENM3, TENM4, TENT4A, TENT5A, TENT5C, TEP1, TEPSIN, TERF1, TERF2IP, TERT, TES, TESC, TESK1, TESK2, TESMIN, TET2, TET3,
TEX14, TEX19, TEX2, TEX22, TEX261, TEX264, TEX35, TEX38, TEX46, TEX47, TEX52, TEX56P, TEX9, TFAM, TFAP2A, TFAP2C, TFAP2E, TFAP4, TFB1M, TFB2M, TFCP2L1, TFDP1, TFDP2, TFE3, TFEB,
TFG, TFIP11, TFPI2, TFR2, TFRC, TG, TGDS, TGFA, TGFB2, TGFBI, TGFBR3, TGFBR3L, TGFBRAP1, TGIF1, TGIF2, TGIF2-RAB5IF, TGM1, TGM2, TGM5, TGOLN2, TGS1, THADA, THAP1, THAP10, THAP12,
THAP4, THAP5, THAP6, THAP8, THBD, THBS1, THBS2, THBS4, THEM4, THEM6, THEMIS2, THG1L, THNSL1, THNSL2, THOC1, THOC2, THOC5, THOC6, THOC7, THOP1, THPO, THRA, THRB, THSD1, THSD4,
THSD8, THTPA, THUMPD1, THUMPD2, THUMPD3, THYN1, TIAM2, TICAM1, TICAM2, TIGAR, TIGD1, TIGD2, TIGD3, TIGD4, TIGIT, TIMCC, TIMM10, TIMM10B, TIMM13, TIMM17B, TIMM21, TIMM22, TIMM23, TIMM23B, TIMM29,
TIMM44, TIMM8A, TIMM8B, TIMM9, TIMP2, TINAG, TINAGL1, TINCR, TINF2, TIPARP, TIPE2, TIPE3, TIPIN, TIPRL, TIRAP, TJAP1, TJP1, TJP2, TJP3, TK2, TKFC, TKT, TLCD1, TLCD2, TLCD3A,
TLCD3B, TLCD4, TLCD4-RWDD3, TLCD5, TLDC2, TLE1, TLE2, TLE3, TLE5, TLE6, TLK1, TLL2, TLN1, TLN2, TLNRD1, TLR1, TLR10, TLR2, TLR5, TLR6, TLR7, TLR9, TLX1, TLX2, TLX3,
TM2D1, TM2D2, TM2D3, TM4SF18, TM4SF19, TM4SF4, TM6SF1, TM7SF2, TM7SF3, TM9SF1, TM9SF2, TM9SF3, TM9SF4, TMA16, TMBIM1, TMBIM6, TMC1, TMC4, TMC6, TMC7, TMC8, TMCC1, TMCC2, TMCC3, TMCO1,
TMCO4, TMCO6, TMED10, TMED2, TMED3, TMED4, TMED7, TMED9, TMEFF1, TMEFF2, TMEM101, TMEM102, TMEM105, TMEM106B, TMEM106C, TMEM108, TMEM11, TMEM116, TMEM117, TMEM120A, TMEM120B, TMEM121, TMEM123, TMEM125, TMEM126B,
TMEM127, TMEM128, TMEM129, TMEM130, TMEM131, TMEM131L, TMEM132A, TMEM132E, TMEM134, TMEM135, TMEM138, TMEM139, TMEM143, TMEM144, TMEM147, TMEM14B, TMEM150A, TMEM150B, TMEM150C, TMEM154, TMEM158, TMEM160, TMEM161A, TMEM161B, TMEM163,
TMEM165, TMEM167A, TMEM167B, TMEM168, TMEM169, TMEM17, TMEM170A, TMEM170B, TMEM171, TMEM175, TMEM178A, TMEM178B, TMEM179, TMEM179B, TMEM181, TMEM182, TMEM184A, TMEM184B, TMEM184C, TMEM185A, TMEM185B, TMEM186, TMEM187, TMEM191C, TMEM192,
TMEM198, TMEM200A, TMEM200B, TMEM203, TMEM205, TMEM208, TMEM209, TMEM210, TMEM214, TMEM217, TMEM219, TMEM221, TMEM222, TMEM223, TMEM229A, TMEM229B, TMEM230, TMEM231, TMEM232, TMEM234, TMEM235, TMEM237, TMEM238, TMEM240, TMEM242,
TMEM243, TMEM248, TMEM25, TMEM250, TMEM253, TMEM254, TMEM255B, TMEM258, TMEM259, TMEM260, TMEM263, TMEM265, TMEM266, TMEM269, TMEM272, TMEM33, TMEM35B, TMEM38A, TMEM38B, TMEM39A, TMEM40, TMEM41A, TMEM41B, TMEM42, TMEM44,
TMEM45B, TMEM50B, TMEM51, TMEM52, TMEM59L, TMEM62, TMEM63A, TMEM63B, TMEM64, TMEM65, TMEM68, TMEM69, TMEM70, TMEM71, TMEM74, TMEM79, TMEM80, TMEM82, TMEM87A, TMEM87B, TMEM8B, TMEM9, TMEM91, TMEM92, TMEM94,
TMEM95, TMEM97, TMEM9B, TMF1, TMIGD2, TMOD2, TMOD3, TMOD4, TMPO, TMPRSS11F, TMPRSS12, TMPRSS2, TMPRSS4, TMPRSS7, TMSB15A, TMSB15B, TMT1B, TMTC1, TMTC2, TMTC3, TMTC4, TMUB1, TMUB2, TMX1, TMX2,
TMX3, TMX4, TNC, TNFAIP1, TNFAIP2, TNFAIP3, TNFAIP8, TNFRSF10A, TNFRSF10B, TNFRSF11A, TNFRSF12A, TNFRSF13C, TNFRSF14, TNFRSF17, TNFRSF18, TNFRSF19, TNFRSF1A, TNFRSF1B, TNFRSF21, TNFRSF4, TNFRSF6B, TNFRSF9, TNFSF10, TNFSF12, TNFSF13,
TNIK, TNIP1, TNIP2, TNK2, TNKS, TNKS2, TNNC1, TNNC2, TNNI2, TNNI3, TNNI3K, TNNT1, TNNT2, TNNT3, TNP2, TNPO1, TNPO3, TNRC18, TNRC6A, TNRC6B, TNRC6C, TNS1, TNS2, TNS3, TNS4,
TNXB, TOB1, TOB2, TOE1, TOGARAM1, TOGARAM2, TOLLIP, TOM1, TOM1L1, TOM1L2, TOMM20L, TOMM22, TOMM34, TOMM40, TOMM40L, TOMM7, TONSL, TOP1, TOP2A, TOP3A, TOP3B, TOP6BL, TOPBP1, TOR1A, TOR1AIP1,
TOR1B, TOR3A, TOR4A, TOX, TOX2, TP53, TP53BP1, TP53BP2, TP53I11, TP53I13, TP53INP1, TP53INP2, TP53TG5, TP73, TPBG, TPCN1, TPCN2, TPD52, TPD52L1, TPD52L2, TPGS1, TPGS2, TPH2, TPI1, TPK1,
TPM1, TPM3, TPM4, TPMT, TPP1, TPR, TPRA1, TPRG1L, TPRN, TPSD1, TPSG1, TPST1, TPST2, TPT1, TPTE, TRA2A, TRABD, TRABD2A, TRABD2B, TRAC, TRADD, TRAF1, TRAF2, TRAF3, TRAF3IP2,
TRAF4, TRAF6, TRAF7, TRAIP, TRAJ17, TRAJ23, TRAJ24, TRAJ27, TRAJ36, TRAJ44, TRAJ45, TRAJ46, TRAJ6, TRAJ7, TRAK1, TRAK2, TRAM1, TRAM2, TRANK1, TRAP1, TRAPPC1, TRAPPC10, TRAPPC12, TRAPPC13, TRAPPC14,
TRAPPC2, TRAPPC2B, TRAPPC2L, TRAPPC3, TRAPPC4, TRAPPC5, TRAPPC6A, TRAPPC8, TRAPPC9, TRARG1, TRAV13-1, TRAV2, TRAV8-2, TRBV13, TRBV5-6, TRDMT1, TREML1, TRERF1, TREX1, TRGV1, TRHDE, TRIAP1, TRIB1, TRIB3, TRIM11,
TRIM13, TRIM14, TRIM16L, TRIM2, TRIM22, TRIM23, TRIM24, TRIM25, TRIM26, TRIM27, TRIM29, TRIM32, TRIM33, TRIM34, TRIM35, TRIM36, TRIM37, TRIM39, TRIM41, TRIM44, TRIM45, TRIM46, TRIM47, TRIM52, TRIM55,
TRIM56, TRIM59, TRIM6, TRIM6-TRIM34, TRIM62, TRIM63, TRIM65, TRIM66, TRIM67, TRIM68, TRIM7, TRIM72, TRIM74, TRIM75, TRIM8, TRIM9, TRIML2, TRIO, TRIOBP, TRIP10, TRIP11, TRIP12, TRIP13, TRIP4, TRIP6,
TRIR, TRIT1, TRMO, TRMT1, TRMT10B, TRMT11, TRMT112, TRMT13, TRMT2A, TRMT2B, TRMT44, TRMT6, TRMT61A, TRMT61B, TRMU, TRNAU1AP, TRNP1, TRNT1, TROAP, TRPC1, TRPC4AP, TRPC6, TRPM3, TRPM4, TRPM6,
TRPM7, TRPS1, TRPT1, TRPV1, TRPV3, TRPV4, TRUB1, TRUB2, TSACC, TSC1, TSC2, TSC22D1, TSC22D4, TSEN15, TSEN2, TSEN34, TSEN54, TSFM, TSG101, TSGA10, TSHZ1, TSHZ3, TSKU, TSLIG1, TSLIG2,
TSLIG3B, TSLIG3C, TSLP, TSN, TSNARE1, TSNAX, TSNAX-DISC1, TSNAXIP1, TSPAN1, TSPAN10, TSPAN12, TSPAN13, TSPAN14, TSPAN15, TSPAN18, TSPAN19, TSPAN2, TSPAN3, TSPAN31, TSPAN33, TSPAN4, TSPAN5, TSPAN7, TSPAN9, TSPEAR,
TSPO2, TSPYL1, TSPYL2, TSPYL5, TSR1, TSR3, TSSC4, TSSK2, TSSK3, TST, TSTD1, TSTD2, TSTD3P, TTBK1, TTBK2, TTC1, TTC12, TTC13, TTC14, TTC16, TTC17, TTC21A, TTC21B, TTC22, TTC23,
TTC24, TTC27, TTC28, TTC29, TTC3, TTC31, TTC32, TTC38, TTC39A, TTC39C, TTC4, TTC5, TTC6, TTC7A, TTC7B, TTC9, TTC9B, TTC9C, TTF2, TTI2, TTL, TTLL1, TTLL12, TTLL13, TTLL3,
TTLL4, TTLL5, TTLL6, TTLL7, TTLL9, TTN, TTPA, TTPAL, TTYH1, TTYH2, TTYH3, TUB, TUBA1A, TUBA1B, TUBA1C, TUBA4A, TUBA4B, TUBA8, TUBB2A, TUBB2B, TUBB3, TUBB4A, TUBB4B, TUBB6, TUBB8,
TUBD1, TUBE1, TUBG1, TUBGCP3, TUBGCP4, TUBGCP5, TUBGCP6, TUFM, TUFT1, TULP1, TULP3, TULP4, TUNAR, TUSC1, TUSC2, TUSC3, TUT1, TUT4, TUT7, TVP23B, TVP23C, TWF1, TWIST1, TWNK, TWSG1,
TXLNA, TXLNB, TXLNG, TXNDC11, TXNDC12, TXNDC16, TXNDC17, TXNDC5, TXNDC9, TXNIP, TXNL1, TXNL4A, TXNL4B, TXNRD1, TXNRD2, TXNRD3, TYK2, TYMP, TYMS, TYRO3, TYW2, TYW3, TYW5, TZMP1, U2SURP,
UACA, UBA1, UBA2, UBA52, UBA6, UBAC1, UBAC2, UBALD1, UBAP1, UBAP2, UBAP2L, UBB, UBC, UBE2A, UBE2B, UBE2D2, UBE2D3, UBE2D4, UBE2E1, UBE2E3, UBE2F, UBE2F-SCLY, UBE2G1, UBE2H, UBE2I,
UBE2J2, UBE2L5, UBE2M, UBE2N, UBE2O, UBE2Q1, UBE2Q2, UBE2V2, UBE2W, UBE2Z, UBE3A, UBE3B, UBE3C, UBE3D, UBE4A, UBE4B, UBFD1, UBIAD1, UBL5, UBLCP1, UBN1, UBOX5, UBP1, UBQLN1, UBQLN2,
UBR2, UBR4, UBR5, UBR7, UBTD1, UBTF, UBXN1, UBXN11, UBXN2A, UBXN2B, UBXN4, UCHL1, UCHL3, UCHL5, UCK1, UCK2, UCKL1, UCN3, UCP1, UCP2, UEVLD, UFC1, UFD1, UFL1, UFM1,
UFSP1, UFSP2, UGCG, UGDH, UGGT1, UGP2, UGT1A6, UGT8, UHMK1, UHRF2, UIMC1, ULBP1, ULBP3, ULK1, ULK2, ULK3, ULK4, UMAD1, UMOD, UMODL1, UMPS, UNC13A, UNC13B, UNC13D, UNC45A,
UNC50, UNC5A, UNC5B, UNC5D, UNC80, UNC93B1, UNK, UNKL, UPF1, UPF3A, UPK1A, UPK2, UPK3A, UPP1, UPP2, UPRT, UQCC1, UQCC2, UQCC4, UQCC5, UQCC6, UQCR11, UQCRB, UQCRC1, UQCRC2,
UQCRHL, URB1, URB2, URGCP, URGCP-MRPS24, UROC1, UROD, UROS, USB1, USE1, USF1, USF2, USF3, USH1G, USHBP1, USO1, USP10, USP11, USP12, USP14, USP15, USP18, USP19, USP2, USP20,
USP21, USP22, USP24, USP25, USP28, USP3, USP30, USP31, USP32, USP33, USP34, USP35, USP36, USP38, USP39, USP4, USP40, USP42, USP43, USP44, USP45, USP46, USP47, USP48, USP49,
USP5, USP53, USP54, USP6NL, USP7, USP8, USP9X, USPL1, UST, UTP11, UTP15, UTP18, UTP20, UTP25, UTP3, UTP4, UTRN, UTS2B, UTY, UVRAG, UVSSA, UXS1, UXT, VAC14, VAMP2,
VAMP5, VAMP8, VANGL1, VANGL2, VARS1, VARS2, VASH1, VASN, VASP, VAT1, VAV1, VAV2, VAV3, VCAN, VCF1, VCF2, VCL, VCPIP1, VCPKMT, VDAC2, VDAC3, VDR, VEGFA, VEGFB, VEPH1,
VEZF1, VEZT, VGF, VGLL1, VGLL3, VGLL4, VHL, VIL1, VILL, VIM, VIPAS39, VIPR1, VIRMA, VKORC1, VKORC1L1, VLDLR, VMA12, VMA22, VMAC, VMP1, VNN1, VNN2, VNN3P, VOPP1, VPS11,
VPS13A, VPS13B, VPS13C, VPS13D, VPS16, VPS18, VPS25, VPS26A, VPS26B, VPS26C, VPS28, VPS29, VPS33A, VPS33B, VPS35, VPS35L, VPS36, VPS37A, VPS37B, VPS37C, VPS37D, VPS39, VPS41, VPS45, VPS4A,
VPS50, VPS51, VPS53, VPS72, VPS8, VPS9D1, VRK1, VRK2, VRK3, VRTN, VSIG10, VSIG10L, VSIG8, VSIR, VSNL1, VSTM2B, VSTM2L, VSTM5, VTA1, VTI1A, VTI1B, VTN, VWA1, VWA2, VWA3B,
VWA5A, VWA5B2, VWA8, VWC2, VWC2L, VWCE, VWDE, WAPL, WARS1, WARS2, WASF1, WASF3, WASHC4, WASHC5, WASL, WBP1, WBP2, WBP4, WDCP, WDFY1, WDFY3, WDHD1, WDPCP, WDR1, WDR11,
WDR12, WDR13, WDR17, WDR18, WDR19, WDR24, WDR25, WDR27, WDR3, WDR31, WDR33, WDR35, WDR37, WDR38, WDR4, WDR43, WDR45, WDR47, WDR48, WDR5, WDR53, WDR54, WDR55, WDR59, WDR5B,
WDR6, WDR62, WDR7, WDR70, WDR73, WDR74, WDR75, WDR76, WDR77, WDR81, WDR83, WDR83OS, WDR87, WDR89, WDR90, WDR91, WDR93, WDSUB1, WDTC1, WEE1, WFDC2, WFDC3, WFIKKN1, WFS1, WHAMM,
WHR1, WHRN, WIPF2, WIPF3, WIPI1, WIPI2, WIZ, WLS, WNK1, WNK2, WNK3, WNT10A, WNT2B, WNT4, WNT5A, WNT5B, WNT6, WNT7A, WNT7B, WNT9A, WRAP53, WRAP73, WRN, WRNIP1, WSB1,
WSB2, WSCD1, WTAP, WTIP, WWC1, WWC2, WWC3, WWOX, WWP1, WWP2, WWTR1, XBP1, XDH, XIRP1, XKR4, XKR6, XKR8, XKR9, XKRX, XPA, XPC, XPNPEP1, XPNPEP3, XPO1, XPO5,
XPO6, XPO7, XPOT, XPR1, XRCC1, XRCC3, XRCC4, XRCC5, XRCC6, XRN1, XRRA1, XTBD1, XXYLT1, XYLB, XYLT1, XYLT2, YAF2, YAP1, YARS1, YARS2, YBEY, YBX2, YBX3, YDJC, YEATS2,
YEATS4, YES1, YIF1A, YIF1B, YIPF1, YIPF2, YIPF3, YIPF5, YJU2, YJU2B, YKT6, YME1L1, YPEL1, YRDC, YTHDF1, YTHDF2, YTHDF3, YWHAH, YWHAQ, YWHAZ, YY1, YY1AP1, ZACN, ZBBX, ZBED11,
ZBED2, ZBED5, ZBED8L, ZBP1, ZBTB11, ZBTB12, ZBTB14, ZBTB17, ZBTB18, ZBTB2, ZBTB20, ZBTB21, ZBTB24, ZBTB26, ZBTB3, ZBTB34, ZBTB35, ZBTB37, ZBTB38, ZBTB39, ZBTB4, ZBTB40, ZBTB44, ZBTB45, ZBTB46,
ZBTB47, ZBTB48, ZBTB49, ZBTB5, ZBTB6, ZBTB7A, ZBTB7B, ZBTB7C, ZBTB8B, ZBTB9, ZC2HC1A, ZC2HC1C, ZC3H10, ZC3H12A, ZC3H12C, ZC3H12D, ZC3H13, ZC3H14, ZC3H15, ZC3H18, ZC3H3, ZC3H4, ZC3H6, ZC3H7A, ZC3H7B,
ZC3H8, ZC3HAV1, ZC3HAV1L, ZC3HC1, ZC4H2, ZCCHC14, ZCCHC17, ZCCHC2, ZCCHC4, ZCCHC7, ZCCHC8, ZCCHC9, ZCRB1, ZCWPW2, ZDHHC1, ZDHHC11, ZDHHC12, ZDHHC13, ZDHHC14, ZDHHC15, ZDHHC16, ZDHHC17, ZDHHC18, ZDHHC2, ZDHHC21,
ZDHHC23, ZDHHC24, ZDHHC3, ZDHHC4, ZDHHC6, ZDHHC7, ZDHHC8, ZDHHC9, ZEB1, ZEB2, ZER1, ZFAND1, ZFAND2A, ZFAND2B, ZFAND3, ZFAND4, ZFAND5, ZFAND6, ZFAT, ZFHX2, ZFP1, ZFP14, ZFP28, ZFP3, ZFP30,
ZFP36, ZFP36L1, ZFP36L2, ZFP41, ZFP42, ZFP62, ZFP64, ZFP90, ZFP91, ZFP91-CNTF, ZFPL1, ZFPM2, ZFR2, ZFTA, ZFTRAF1, ZFX, ZFY, ZFYVE21, ZFYVE26, ZFYVE27, ZFYVE28, ZFYVE9, ZG16, ZG16B, ZGRF1,
ZHX1, ZHX1-C8orf76, ZHX2, ZIC2, ZIC3, ZKSCAN1, ZKSCAN2, ZKSCAN3, ZKSCAN7, ZKSCAN8, ZMAT1, ZMAT3, ZMIZ1, ZMIZ2, ZMPSTE24, ZMYM2, ZMYM3, ZMYM4, ZMYM5, ZMYM6, ZMYND10, ZMYND11, ZMYND12, ZMYND15, ZMYND19,
ZMYND8, ZNF101, ZNF114, ZNF117, ZNF121, ZNF133, ZNF138, ZNF14, ZNF140, ZNF141, ZNF142, ZNF148, ZNF160, ZNF165, ZNF169, ZNF174, ZNF18, ZNF180, ZNF182, ZNF184, ZNF185, ZNF19, ZNF195, ZNF20, ZNF202,
ZNF205, ZNF207, ZNF212, ZNF213, ZNF217, ZNF221, ZNF223, ZNF225, ZNF227, ZNF229, ZNF23, ZNF232, ZNF233, ZNF236, ZNF248, ZNF25, ZNF251, ZNF26, ZNF263, ZNF264, ZNF273, ZNF274, ZNF276, ZNF28, ZNF280D,
ZNF281, ZNF282, ZNF283, ZNF286A, ZNF286B, ZNF287, ZNF292, ZNF3, ZNF30, ZNF302, ZNF316, ZNF318, ZNF319, ZNF320, ZNF324, ZNF324B, ZNF326, ZNF329, ZNF333, ZNF335, ZNF337, ZNF33B, ZNF34, ZNF345, ZNF346,
ZNF354A, ZNF354C, ZNF365, ZNF367, ZNF382, ZNF383, ZNF384, ZNF385A, ZNF385C, ZNF391, ZNF394, ZNF395, ZNF396, ZNF398, ZNF408, ZNF41, ZNF410, ZNF414, ZNF418, ZNF419, ZNF420, ZNF425, ZNF426, ZNF432, ZNF433,
ZNF438, ZNF44, ZNF441, ZNF442, ZNF443, ZNF444, ZNF449, ZNF45, ZNF451, ZNF461, ZNF462, ZNF467, ZNF468, ZNF469, ZNF473, ZNF474, ZNF480, ZNF483, ZNF485, ZNF490, ZNF491, ZNF500, ZNF501, ZNF502, ZNF503,
ZNF507, ZNF510, ZNF511, ZNF511-PRAP1, ZNF512, ZNF512B, ZNF513, ZNF514, ZNF516, ZNF518B, ZNF519, ZNF524, ZNF525, ZNF527, ZNF528, ZNF529, ZNF530, ZNF532, ZNF540, ZNF543, ZNF544, ZNF549, ZNF550, ZNF554, ZNF555,
ZNF557, ZNF558, ZNF561, ZNF562, ZNF564, ZNF565, ZNF566, ZNF567, ZNF568, ZNF569, ZNF57, ZNF570, ZNF573, ZNF574, ZNF575, ZNF576, ZNF577, ZNF579, ZNF580, ZNF581, ZNF583, ZNF584, ZNF585A, ZNF586, ZNF592,
ZNF593, ZNF594, ZNF596, ZNF597, ZNF598, ZNF600, ZNF605, ZNF606, ZNF607, ZNF609, ZNF610, ZNF611, ZNF613, ZNF619, ZNF620, ZNF621, ZNF622, ZNF624, ZNF626, ZNF627, ZNF628, ZNF638, ZNF639, ZNF641, ZNF646,
ZNF653, ZNF654, ZNF662, ZNF664, ZNF667, ZNF668, ZNF669, ZNF671, ZNF672, ZNF677, ZNF681, ZNF682, ZNF687, ZNF688, ZNF692, ZNF695, ZNF696, ZNF697, ZNF699, ZNF70, ZNF701, ZNF703, ZNF706, ZNF709, ZNF71,
ZNF710, ZNF713, ZNF714, ZNF717, ZNF718, ZNF721, ZNF726, ZNF736, ZNF74, ZNF746, ZNF747, ZNF750, ZNF75A, ZNF76, ZNF761, ZNF764, ZNF765, ZNF768, ZNF77, ZNF770, ZNF774, ZNF775, ZNF776, ZNF778, ZNF782,
ZNF783, ZNF785, ZNF786, ZNF787, ZNF789, ZNF790, ZNF791, ZNF792, ZNF799, ZNF8, ZNF800, ZNF805, ZNF808, ZNF81, ZNF813, ZNF814, ZNF821, ZNF823, ZNF827, ZNF829, ZNF83, ZNF839, ZNF84, ZNF843, ZNF845,
ZNF846, ZNF850, ZNF852, ZNF853, ZNF860, ZNF875, ZNF879, ZNF888, ZNF91, ZNF92, ZNFX1, ZNG1C, ZNG1E, ZNHIT2, ZNHIT3, ZNRD2, ZNRF1, ZNRF2, ZNRF3, ZP3, ZPBP, ZRANB2, ZRANB3, ZRSR2, ZSCAN12,
ZSCAN16, ZSCAN18, ZSCAN2, ZSCAN20, ZSCAN21, ZSCAN22, ZSCAN25, ZSCAN26, ZSCAN29, ZSCAN30, ZSCAN31, ZSCAN32, ZSCAN9, ZSWIM2, ZSWIM3, ZSWIM4, ZSWIM5, ZSWIM7, ZSWIM8, ZSWIM9, ZWILCH, ZXDC, ZYG11A, ZYX, ZZEF1,
ZZZ3
